Organism: Xenopus tropicalis
Source: Alliance of Genome Resources disease annotations
Evidence codes: IEA electronic annotation

Associated genes (2):
- MGC89056 (MGC89056 protein): implicated via orthology, IEA based on OCLN (Hsa)
- ocln (occludin): implicated via orthology, IEA based on OCLN (Hsa)

Disease: pseudo-TORCH syndrome 1
A syndrome that is characterized by congenital microcephaly, intracranial calcifications, severe developmental delay, simplified gyration and polymicrogyria that has material basis in homozygous or compound heterozygous mutation in the OCLN gene on chromosome 5q13.2.
Identifier: DOID:0050656
Synonyms: band-like calcification with simplified gyration and polymicrogyria; Baraitser-Brett-Piesowicz syndrome; Baraitser-Reardon syndrome; bilateral band-like calcification with polymicrogyria; BLC-PMG; BLCPMG
Parent terms: is a autosomal recessive disease; is a microcephaly; is a Pseudo-TORCH Syndrome
